Disease: isovaleric acidemia
Species: Rattus norvegicus
Database: Alliance of Genome Resources disease annotations
Description: An organic acidemia that disrupts or prevents normal metabolism of the branched-chain amino acid leucine.
Identifier: DOID:14753
Synonyms: isovaleric acid CoA dehydrogenase deficiency; isovaleric acidemia, type I; Isovaleric Acidemia, Type II; Isovaleric Acidemia, Type III; isovaleric aciduria; Isovaleryl CoA carboxylase deficiency
Parent terms: is a organic acidemia; is a amino acid metabolic disorder
Evidence codes: IEA electronic annotation

Associated genes (1):
- Ivd (isovaleryl-CoA dehydrogenase): implicated via orthology, IEA based on IVD (Hsa), Ivd (Dme)
